Organism: Mus musculus
Source: Gene Ontology annotations
Aspect: molecular function
Evidence codes: IBA biological aspect of ancestor; IDA direct assay; IEA electronic annotation; IMP mutant phenotype; ISO sequence orthology

Genes annotated directly (6):
- Cat (catalase): enables, IDA PMID:11792727
- Park7 (Parkinson disease (autosomal recessive, early onset) 7): enables, IBA; IEA; ISO
- Pxdn (peroxidasin): enables, IDA PMID:22842973; IMP PMID:32571911; IEA; ISO
- Sesn1 (sestrin 1): enables, IBA
- Sesn2 (sestrin 2): enables, IBA
- Sesn3 (sestrin 3): enables, IBA

Further genes annotated to more specific terms (50):
Mb Cygb Gstp2 Prdx4 Duox2 Gstm7 Mgst3 Gpx4 Txndc17 Tpo Hbb-b2 Hba-a1 Gpx5 Ptges Mgst1 Gsta3 Prdx5 Gstp1 Prdx6 Upk3bl Epx Mpo Gstp3 Ptgs2 Prdx1
Gsta5 Gpx3 Gpx7 Mgst2 Gpx8 Gstt2 Cp Hbb-b1 Txnrd1 Gsta2 Alox5ap Gpx6 Gsta1 Prdx6b Gstt1 Gpx2 Gstm5 Prdx2 Lpo Gstk1 Ltc4s Gpx1 Prdx3 Ptgs1 Hbb-bh2

GO term: oxidoreductase activity, acting on peroxide as acceptor
Catalysis of an oxidation-reduction (redox) reaction in which the peroxide group acts as a hydrogen or electron acceptor.
Identifier: GO:0016684
Parent terms: is a oxidoreductase activity
Child terms with annotated genes: peroxidase activity (54)
